Organism: Homo sapiens
Source: miEAA, HMDD precursor

microRNAs (7):
- hsa-mir-339
- hsa-mir-451a
- hsa-mir-142
- hsa-mir-125b-1
- hsa-mir-373
- hsa-mir-222
- hsa-mir-126

microRNA set: Leukemia-Lymphoma, Precursor B-Cell Lymphoblastic
